# K48-linked deubiquitinase activity

Organism: Caenorhabditis elegans
Source: Gene Ontology annotations
Aspect: molecular function
Evidence codes: IBA biological aspect of ancestor; IEA electronic annotation

Hydrolysis of a ubiquitin unit from a ubiquitinated protein linked via the Lys48 residue of ubiquitin.

Genes annotated directly (1):
- Y55F3AM.9 (Ubiquitin carboxyl-terminal hydrolase): enables, IEA; IBA

Identifier: GO:1990380
Synonyms: K48-specific deubiquitinase activity; K48-specific deubiquitinating activity; Lys48-specific deubiquitinase activity
Parent terms: is a deubiquitinase activity
